# aortic aneurysm

Organism: Homo sapiens
Source: Alliance of Genome Resources disease annotations
Evidence codes: IAGP association of genotype and phenotype; IDA direct assay; IEA electronic annotation; IEP expression pattern

An aortic disease that is characterized by an enlargement (dilation) of the aorta to greater than 1.5 times normal size.

Associated genes (12):
- AOC3 (amine oxidase copper containing 3): implicated via orthology, IEA based on Aoc3 (Rno)
- ATP7A (ATPase copper transporting alpha): implicated via orthology, IEA based on Atp7a (Mmu)
- EDN2 (endothelin 2): marker, IEP PMID:11947982
- EFEMP2 (EGF-like fibulin extracellular matrix protein 2): implicated, IAGP PMID:22440127 | implicated via orthology, IEA based on Efemp2 (Mmu)
- ELN (elastin): implicated, IDA PMID:16085695
- FBN1 (fibrillin 1): implicated, IAGP PMID:7762551
- HDAC4 (histone deacetylase 4): marker, IEP PMID:19389706
- KLF15 (KLF transcription factor 15): implicated via orthology, IEA based on Klf15 (Mmu)
- MIR145 (microRNA 145): marker, IEP PMID:25465469
- PTGER4 (prostaglandin E receptor 4): marker, IEP PMID:22570740
- SERPINE1 (serpin family E member 1): implicated via orthology, IEA based on Serpine1 (Rno)
- SPP1 (secreted phosphoprotein 1): marker, IEP PMID:25465469

Further genes annotated to more specific terms (88):
ACE, ACTA1, ACTA2, ACTB, ACTBL2, ACTC1, ACTG1, ACTG2, ACTL7A, ADAM10, ADAM17, ADM, AHCY, APOE, CASP3, CCL2, COL1A1, COL6A3, CRP, CSF2, CXCL10, CXCL9, CXCR3, DAB2IP, EHF,
EZH2, FASLG, FLNA, FOLH1, FOXE3, FTO, HLA-DQA1, HLA-DRB1, HMOX1, IFNG, IL10, IL1B, ITGAM, ITGAV, KNG1, LOX, MAPK8, MFAP5, MIAT, MIR140, MIR363, MMP1, MMP12, MMP13, MMP14,
MMP2, MMP3, MMP8, MMP9, MTHFD1, MTHFR, MTR, MTRR, MYH11, MYLK, NNMT, NOS2, NR1H3, ORMDL1, ORMDL2, ORMDL3, P2RY12, PLA2G7, PON1, POSTN, POTEKP, PRKG1, SELL, SLC19A1, SMAD2,
SMAD3, SOD2, SORT1, TGFB2, TGFB3, TGFBR1, TGFBR2, THSD4, TIMP1, TIMP2, TIMP3, TIMP4, TYMS

Identifier: DOID:3627
Synonyms: Aortic Aneurysms; AORTIC DILATATION
Parent terms: is a aortic disease; is a Aneurysm
Child terms with annotated genes: Loeys-Dietz syndrome (9); thoracic aortic aneurysm (39); abdominal aortic aneurysm (54)
